acetylgalactosaminyl-O-glycosyl-glycoprotein beta-1,6-N-acetylglucosaminyltransferase activity
Mus musculus, Gene Ontology annotations

Catalysis of the reaction: N-acetyl-beta-D-glucosaminyl-1,3-N-acetyl-D-galactosaminyl-R + UDP-N-acetyl-D-glucosamine = N-acetyl-beta-D-glucosaminyl-1,6-(N-acetyl-beta-D-glucosaminyl-1,3)-N-acetyl-D-galactosaminyl-R + UDP.

Identifier: GO:0047225
Parent terms: is a acetylglucosaminyltransferase activity; is a catalytic activity, acting on a glycoprotein
Aspect: molecular function
Evidence codes: IEA electronic annotation; IMP mutant phenotype

Genes annotated directly (1):
- Gcnt3 (glucosaminyl (N-acetyl) transferase 3, mucin type): enables, IMP PMID:19349303; IEA
